Organism: Homo sapiens
Source: miEAA, miRPathDB GO Molecular function mature

microRNAs (20):
- hsa-let-7a-5p
- hsa-let-7c-3p
- hsa-miR-103a-3p
- hsa-miR-126-5p
- hsa-miR-15b-5p
- hsa-miR-195-5p
- hsa-miR-19b-3p
- hsa-miR-219a-2-3p
- hsa-miR-26a-1-3p
- hsa-miR-26a-2-3p
- hsa-miR-3680-3p
- hsa-miR-4261
- hsa-miR-4795-3p
- hsa-miR-484
- hsa-miR-5692a
- hsa-miR-6730-3p
- hsa-miR-6765-5p
- hsa-miR-6769a-5p
- hsa-miR-6769b-5p
- hsa-miR-877-3p

microRNA set: RNA polymerase binding
